# Familial Atypical Multiple Mole-Melanoma

Organism: Homo sapiens
Source: Harmonizome dataset DisGeNET Gene-Disease Associations
Set type: disease
Association: gene-disease associations curated from genetic association studies
Measurement: genetic association by data aggregation from genome-wide association and other genetic association studies

Genes (8):
APC, BRCA1, BRCA2, CDK2, CDKN2A, MSH6, STK11, TP53

Link: https://www.disgenet.org/browser/0/1/0/C0205747
